# increased histone H3-K9 trimethylation at centromere during vegetative growth

Organism: Schizosaccharomyces pombe
Source: PomBase single-locus phenotype annotations

A cellular process phenotype observed in the vegetative growth phase of the life cycle in which the trimethylation of lysine at position 9 of histone H3 in centromeric regions occurs to a greater extent than normal.

Genes whose perturbation gives this phenotype (1):
- cay1 (cactin): cay1delta (deletion, Chromatin immunoprecipitation experiment) PMID:25398909

Further genes annotated to more specific terms (1):
- lsd1 (histone demethylase SWIRM1)

Identifier: FYPO:0000880
Synonyms: increased centromeric histone H3-K9 trimethylation during vegetative growth; increased histone H3 K9 trimethylation at centromere during vegetative growth; increased histone H3K9 trimethylation at centromere during vegetative growth; increased histone H3K9me3 at centromere during vegetative growth; increased histone lysine H3 K9 trimethylation at centromere during vegetative growth
Parent terms: is a abnormal histone H3-K9 trimethylation at centromere during vegetative growth; is a increased histone H3-K9 trimethylation during vegetative growth; is a abnormal histone methylation at centromere during vegetative growth
Child terms with annotated genes: increased histone H3-K9 trimethylation at centromere inner repeat during vegetative growth (1)
